Organism: Homo sapiens
Source: Enrichr library GeneSigDB
Set type: gene signatures transcribed from tables of published papers
Resource: https://pubmed.ncbi.nlm.nih.gov/22110038/

Genes (18):
- MYL6 (myosin light chain 6)
- PDCD4 (programmed cell death 4)
- PABPC4 (poly(A) binding protein cytoplasmic 4)
- CNP (2',3'-cyclic nucleotide 3' phosphodiesterase)
- SIAH2 (siah E3 ubiquitin protein ligase 2)
- AC027612.1
- UBXN7 (UBX domain protein 7)
- NQO1 (NAD(P)H quinone dehydrogenase 1)
- PSME2 (proteasome activator subunit 2)
- SEC23A (SEC23 homolog A, COPII component)
- DCAF16 (DDB1 and CUL4 associated factor 16)
- AL132780.3
- MARCHF6 (membrane associated ring-CH-type finger 6)
- TM9SF1 (transmembrane 9 superfamily member 1)
- SLC25A36 (solute carrier family 25 member 36)
- AL121928.1
- HNRNPDL (heterogeneous nuclear ribonucleoprotein D like)
- POLR2L (RNA polymerase II, I and III subunit L)

Gene set: 18606719-Table1
Study: PMID:18606719
